Organism: Homo sapiens
Source: Enrichr library PFOCR Pathways 2023
Set type: genes read from a pathway figure of a published paper
Resource: https://pfocr.wikipathways.org/

Genes (11):
BAMBI, BMPR2, DAXX, FST, IFNG, INHBA, NODAL, SMAD4, SP1, TGFBR1, TNF

Gene set: PMC6038278 F1
Study: PMC6038278
